Transcription factor: ZNF529 (zinc finger protein 529)
Species: Homo sapiens
Database: ChEA3 tissue library, circulatory
Content: genes co-expressed with the factor in samples of this tissue

Co-expressed genes (300):
CCDC30, C4BPB, MUC20, ZNF445, CTD-2554C21.2, SPATA6L, ZNF154, CTD-2311M21.2, CDKL5, ZNF37A, FGF13, CCDC125, RP11-455G16.1, ZDHHC15, NXNL2, KCNV1, PCDHA4, CYB5R5, STK33, ZNF347, AGO3, ZNF546, TRAPPC3L, SERPINA10, POU5F2,
LHFPL5, KANSL1L, GALR1, BMS1P1, FAM47E, OLA1P3, MTRFR, IGFL4, SHPRH, UBN2, DDHD1, CAPS2, GLB1L3, EFCAB6, SSBP2, CCDC171, DPY19L2P2, ACSM2A, ASPA, EPPIN, ZNF506, ZNF814, ZNF431, ZNF670-ZNF695, KIAA0825,
RP11-453N18.1, ATP10B, GPR155, RGMA, DYNAP, AL023806.1, MKLN1, ANKLE1, CLN5, TIGD1, TPH2, RP11-504P24.3, GADL1, AC024560.3, CFL1P1, ZNF91, INO80D, ZNF667, TTC34, KLRD1, AKR1B15, LCLAT1, TMC2, RPAP2, ERVW-1,
KLF8, ZNF480, MAGI2, ZNF562, CCDC122, NOPCHAP1, ASB4, RP11-646I6.3, ADH4, PDE6A, PPM1A, UNC80, ZNF37BP, ZBTB20, ZNF44, CD180, ACSBG1, AC008072.1, AP3B2, GOLGA2P5, DELEC1, EFCAB13, CFAP69, VNN3P, CYP46A1,
TEX9, MYSM1, ADCY2, LRRTM2, N4BP2L2, ZNF264, RP11-9J18.1, ZNF471, PRDM5, B4GALNT2, CYB5R4, MBD5, LECT2, LPP, RAB21, RDH16, TRMT9B, PHC3, EYS, NUDT16L2P, STK3, RP11-307A17.2, HELB, ANKRD20A19P, ZNF141,
PTBP2, ZNF780B, NPAP1, OPHN1, RP11-33B1.1, STARD9, PTGR2, SCART1, TMEM236, PPP5D1P, SOX6, HTN1, RP5-1063M23.3, HIPK3, SLC35A3, SYT15, SMG1, USF3, POU2F1, ZNF680, GRIA1, ZNF383, AP002962.1, BLOC1S6, ADAM32,
POLR1HASP, KMT2C, TCEANC2, RP11-226E21.4, NHLRC2, SZT2, ZC3H11D, SMAD2, XRCC2, ZNF791, B3GAT1, MTO1, ZNF788P, EFHC1, ARID1B, ZNF233, ZNF708, PGBD2, ZBTB37, PLEKHA5, TMEM116, EFCAB5, SULT1C5P, ZNF280D, TAC4,
GARNL3, CARINH, GTF2IP7, CCDC83, UTS2B, ARHGAP5, FAM241A, ZNF891, CCDC148, HLA-L, CCDC169, ZNF774, ZNF780A, LYRM7, MGAT4C, APOL4, TMEM45A, RP11-749H20.3, RP11-484L7.2, LINC02898, ZBTB44, DGKH, NUFIP2, TAS2R30, PUS7L,
ZBTB25, L2HGDH, KIAA2012, RASEF, RGSL1, TIMM23B, IYD, BRWD1, NF1, DIP2C-AS1, GABPB2, SCAND2P, ZNF224, KCNJ13, CHP2, PFN1P2, ASB3, ZNF429, C8orf34, INTU, RP11-386I23.1, FTO, KRABD5, WFDC1, RP11-153M7.3,
ZSCAN30, SHC4, ARID2, SPATA6, CTCFL, ZNF621, HAPSTR1, ACOT11, ODF2L, ABO, CFLAR, TBL1XR1, SPDYE5, ZNF440, WDPCP, CECR7, ORC4, ATXN7, INTS6, TMEM229B, RP11-308D16.2, C4orf36, OMG, RBM12B, NEDD4,
KATNAL2, CA5B, WTIP, SLC27A5, PPM1L, RNPC3, MPPED2, ZNF844, ADGB, MIPOL1, SOX5, AACSP1, LASP1NB, TLL2, CATSPER2, ZEB2, ASH1L, BCLAF3, ZNF808, POTEC, MAK, RPS4XP5, TEX35, ZNF8, C2orf81,
FAM135A, ZNF439, KPNA5, KCNB1, SPEF2, C12orf76, ABHD12B, GK5, CCDC144A, TBC1D32, PTAR1, ABCC9, LNPEP, POC1B, CYP4F11, CYSLTR1, ZNF611, SLC25A16, TPRXL, LRCH3, ZNF548, ATXN3, ATAD2B, SNX13, NFX1
